Organism: Homo sapiens
Source: miEAA, MNDR precursor

microRNAs (3):
- hsa-mir-320b-1
- hsa-mir-155
- hsa-mir-125b-1

microRNA set: Coronary heart disease
